Pseudomonas sp. C18: curated Gene Ontology annotations
Source: UniProt-GOA
Evidence codes: IDA direct assay; IMP mutant phenotype; ISS sequence or structural similarity

naphthalene catabolic process (biological process, GO:1901170)
- doxG (1,2-dihydroxynaphthalene dioxygenase): involved in, ISS
- doxJ (2-hydroxychromene-2-carboxylate isomerase): involved in, IMP PMID:8226631

2 iron, 2 sulfur cluster binding (molecular function, GO:0051537)
- doxA (Naphthalene 1,2-dioxygenase system, ferredoxin component): enables, ISS
- doxB (Naphthalene 1,2-dioxygenase system, large oxygenase component): enables, IDA PMID:16980501

2-hydroxychromene-2-carboxylate isomerase activity (molecular function, GO:0018845)
- doxJ: enables, ISS

iron ion binding (molecular function, GO:0005506)
- doxB: enables, IDA PMID:16980501

naphthalene 1,2-dioxygenase activity (molecular function, GO:0018625)
- doxB: enables, ISS

oxidoreductase activity, acting on single donors with incorporation of molecular oxygen, incorporation of two atoms of oxygen (molecular function, GO:0016702)
- doxG: enables, ISS
